ATP-dependent protein disaggregase activity
Bos taurus, Gene Ontology annotations

An ATP-dependent molecular chaperone activity that mediates the solubilization of ordered protein aggregates.

Identifier: GO:0140545
Parent terms: is a ATP-dependent activity; is a protein-containing complex destabilizing activity
Aspect: molecular function
Evidence codes: IEA electronic annotation

Genes annotated directly (1):
- VPS4A (vacuolar protein sorting 4 homolog A): enables, IEA
